microRNA set: GO0043005 neuron projection
Species: Mus musculus
Database: miEAA, miRWalk GO mature

microRNAs (66):
mmu-let-7b-5p, mmu-miR-101a-3p, mmu-miR-103-3p, mmu-miR-124-3p, mmu-miR-126a-3p, mmu-miR-127-5p, mmu-miR-128-3p, mmu-miR-133a-3p, mmu-miR-134-5p, mmu-miR-135a-5p, mmu-miR-136-5p, mmu-miR-137-3p, mmu-miR-142a-3p, mmu-miR-149-5p, mmu-miR-155-5p, mmu-miR-15a-5p, mmu-miR-16-5p, mmu-miR-17-5p, mmu-miR-181a-5p, mmu-miR-18a-5p, mmu-miR-190a-5p, mmu-miR-199a-3p, mmu-miR-19b-3p, mmu-miR-1a-3p, mmu-miR-200a-3p,
mmu-miR-203-3p, mmu-miR-205-5p, mmu-miR-20a-5p, mmu-miR-214-3p, mmu-miR-216a-5p, mmu-miR-217-5p, mmu-miR-21a-5p, mmu-miR-22-3p, mmu-miR-223-3p, mmu-miR-24-3p, mmu-miR-26a-5p, mmu-miR-297a-5p, mmu-miR-298-5p, mmu-mir-29a, mmu-miR-29b-1-5p, mmu-miR-301b-3p, mmu-miR-30a-3p, mmu-miR-30a-5p, mmu-miR-30e-5p, mmu-miR-324-3p, mmu-miR-340-5p, mmu-miR-34b-5p, mmu-miR-351-5p, mmu-miR-362-5p, mmu-miR-382-3p,
mmu-miR-411-3p, mmu-miR-425-5p, mmu-miR-433-3p, mmu-miR-449a-5p, mmu-miR-451a, mmu-miR-470-5p, mmu-miR-486a-5p, mmu-miR-503-5p, mmu-miR-541-5p, mmu-miR-669b-5p, mmu-miR-676-3p, mmu-miR-758-3p, mmu-miR-7b-5p, mmu-miR-9-5p, mmu-miR-92a-3p, mmu-miR-96-5p
